Organism: Homo sapiens
Source: DisGeNET, all sources
Class: Finding

Score 0.1 to 0.3 (27):
- FOXC1 (forkhead box C1)
- MNX1 (motor neuron and pancreas homeobox 1)
- LIG4 (DNA ligase 4)
- NBN (nibrin)
- PITX2 (paired like homeodomain 2)
- SALL1 (spalt like transcription factor 1)
- SMO (smoothened, frizzled class receptor)
- TBX3 (T-box transcription factor 3)
- KDM6A (lysine demethylase 6A)
- KMT2D (lysine methyltransferase 2D)
- CDC45 (cell division cycle 45)
- DCHS1 (dachsous cadherin-related 1)
- SEMA3E (semaphorin 3E)
- MED12 (mediator complex subunit 12)
- SPECC1L (sperm antigen with calponin homology and coiled-coil domains 1 like)
- GRIP1 (glutamate receptor interacting protein 1)
- PIGN (phosphatidylinositol glycan anchor biosynthesis class N)
- RIPK4 (receptor interacting serine/threonine kinase 4)
- NSUN2 (NOP2/Sun RNA methyltransferase 2)
- CHD7 (chromodomain helicase DNA binding protein 7)
- SALL4 (spalt like transcription factor 4)
- FAT4 (FAT atypical cadherin 4)
- FRAS1 (Fraser extracellular matrix complex subunit 1)
- PIGO (phosphatidylinositol glycan anchor biosynthesis class O)
- CCNQ (cyclin Q)
- FREM1 (FRAS1 related extracellular matrix 1)
- FREM2 (FRAS1 related extracellular matrix 2)

Disease: Anal Stenosis, CTCAE
UMLS: C4551936
